GO term: protoporphyrinogen oxidase activity, oxygen as acceptor
Species: Macaca mulatta
Database: Gene Ontology annotations
Description: Catalysis of the reaction: 3 O2 + protoporphyrinogen IX = 3 H2O2 + protoporphyrin IX.
Identifier: GO:0004729
Synonyms: oxygen-dependent protoporphyrinogen oxidase activity
Parent terms: is a oxidoreductase activity, acting on the CH-CH group of donors, oxygen as acceptor; is a protoporphyrinogen oxidase activity
Aspect: molecular function
Evidence codes: IBA biological aspect of ancestor; IEA electronic annotation

Genes annotated directly (1):
- PPOX (protoporphyrinogen oxidase): enables, IEA; IBA
